Phenotype: abnormal extraocular muscle morphology
Species: Mus musculus
Database: Mouse Genome Informatics, Mammalian Phenotype annotations of single-gene genotypes
Description: any structural anomaly of any of the striated muscles that are located within the orbit but are extrinsic and separate from the eyeball itself and control the movements of the eyeball and the superior eyelid; there are seven extraocular muscles: superior rectus, inferior rectus, medial rectus, lateral rectus, inferior oblique, superior oblique, and levator palpebrae superioris
Identifier: MP:0005247
Synonyms: abnormal extra-ocular muscle morphology
Parent terms: is a abnormal skeletal muscle morphology; is a abnormal eye muscle morphology
Child terms with annotated genes: absent extraocular muscles (2)

Genes whose perturbation gives this phenotype (5):
- Kif21a (kinesin family member 21A): Kif21a<tm1.1Ece>/Kif21a<tm1.1Ece> PMID:24656932; Kif21a<tm1.1Ece>/Kif21a<tm3Ece> PMID:24656932
- Myf6 (myogenic factor 6): Myf6<tm1Eno>/Myf6<tm1Eno> PMID:19531352
- Otx2 (orthodenticle homeobox 2): Otx2<tm1Sia>/Otx2<+> PMID:7590242
- Pitx2 (paired-like homeodomain transcription factor 2): Pitx2<tm1Rsd>/Pitx2<tm1Rsd> PMID:10499586
- Ryr1 (ryanodine receptor 1, skeletal muscle): Ryr1<em1Zor>/Ryr1<em2Zor> PMID:32242214

Further genes annotated to more specific terms (1):
Myf5
